Organism: Homo sapiens
Source: singleCellBase
Tissue: Brain

Markers, PMID 31168097 (1):
HOPX

Markers, PMID 31607568 (2):
FAM107A, HOPX

Markers, PMID 32976764 (2):
- PAX6 (paired box 6)
- SOX2 (SRY-box transcription factor 2)

Markers, PMID 30089906 (1):
SOX2

Markers, PMID 30271673 (4):
- HES1 (hes family bHLH transcription factor 1)
- SOX2 (SRY-box transcription factor 2)
- PAX6 (paired box 6)
- GLI3 (GLI family zinc finger 3)

Markers, PMID 31168097 (1):
SOX2

Markers, PMID 31901251 (1):
- FABP7 (fatty acid binding protein 7)

Markers, PMID 32004492 (4):
FABP7, HOPX, IL6ST, LIFR

Markers, PMID 32051547 (2):
- SOX2 (SRY-box transcription factor 2)
- PAX6 (paired box 6)

Markers, PMID 32632204 (6):
HES1 PAX6 SOX9 GLI3 SOX2 SLC1A3

Markers, PMID 32976764 (4):
HOPX PAX6 SOX2 CRYAB

Markers, PMID 31619793 (38):
B3GAT2, CCND2, CKB, CMBL, CREB5, DOK5, EFNB, EFNB2, EMX2, FABP7, FGFBP3, GLI3, GPC1, HES1, HES4, HES5, HEY1, HMGCS1, ID4, IFI44L, LHX2, LINC01551, MIR9-1HG, MSMO1, P1L1,
PEA15, PTN, RPS24, RPS27L, SFRP1, SLC1A3, SOX2, SOX3, SOX9, SYNE2, TTYH1, VIM, ZFP36L1

Markers, PMID 31619793 (38):
- AMBN (ameloblastin)
- CCN2 (cellular communication network factor 2)
- EEF1A1 (eukaryotic translation elongation factor 1 alpha 1)
- EIF3E (eukaryotic translation initiation factor 3 subunit E)
- RPL10 (ribosomal protein L10)
- RPL13 (ribosomal protein L13)
- RPL13A (ribosomal protein L13a)
- RPL18 (ribosomal protein L18)
- RPL18A (ribosomal protein L18a)
- RPL21 (ribosomal protein L21)
- RPL3 (ribosomal protein L3)
- RPL31 (ribosomal protein L31)
- RPL32 (ribosomal protein L32)
- RPL34 (ribosomal protein L34)
- RPL35 (ribosomal protein L35)
- RPL35A (ribosomal protein L35a)
- RPL36 (ribosomal protein L36)
- RPL39 (ribosomal protein L39)
- RPL41 (ribosomal protein L41)
- RPL5 (ribosomal protein L5)
- RPL6 (ribosomal protein L6)
- RPL7 (ribosomal protein L7)
- RPL9 (ribosomal protein L9)
- RPLP0 (ribosomal protein lateral stalk subunit P0)
- RPS1
- RPS14 (ribosomal protein S14)
- RPS15 (ribosomal protein S15)
- RPS15A (ribosomal protein S15a)
- RPS19 (ribosomal protein S19)
- RPS24 (ribosomal protein S24)
- RPS25 (ribosomal protein S25)
- RPS3A (ribosomal protein S3A)
- RPS5 (ribosomal protein S5)
- RPS7 (ribosomal protein S7)
- RPS8 (ribosomal protein S8)
- SOX3 (SRY-box transcription factor 3)
- TTYH1 (tweety family member 1)
- VIM (vimentin)

Cell type: Glia cells, Brain
Subtypes: Outer radial glia; Pan-radial glia; Radial glia cells; Radial glia cells 1; Radial glia cells 2
Papers: Individual brain organoids reproducibly form cell diversity of the Human cerebral cortex | Human Cortical Organoids Expose a Differential Function of GSK3 on Cortical Neurogenesis | Electrophysiological Maturation of Cerebral Organoids Correlates with Dynamic Morphological and Cellular Development | RNA velocity of single cells | Effects of 3D culturing conditions on the transcriptomic profile of stem-cell-derived neurons
